Relations of Homo sapiens PHKB in MSigDB transcription factor motif sets, through Pathway Commons

PHKB has its expression controlled by ELK1; GABPA; GABPB1; GABPB2; PAX4; TCF3.